Organism: Xenopus tropicalis
Source: Alliance of Genome Resources disease annotations
Evidence codes: IEA electronic annotation

Associated genes (1):
- ercc4 (excision repair cross-complementation group 4): implicated via orthology, IEA based on ERCC4 (Hsa), Ercc4 (Mmu)

Disease: xeroderma pigmentosum group F
A xeroderma pigmentosum characterized by milder symptoms and later onset of skin cancer that has material basis in homozygous or compound heterozygous mutation in the ERCC4 gene on chromosome 16p13.
Identifier: DOID:0110848
Synonyms: Xeroderma Pigmentosum, Complementation Group F; xeroderma pigmentosum, type F; xeroderma pigmentosum, type F/Cockayne syndrome; xeroderma pigmentosum VI; XP6; XPF
Parent terms: is a xeroderma pigmentosum
